Neuron, skin
Homo sapiens, Human Reference Atlas ASCT+B tables

Located in: nerve
Organ: skin
References: PMID:26109717; DOI: 10.14670/HH-11-610; https://doi.org/10.1212/WNL.0000000000001773; PMID:19879917; https://doi.org/10.1016/j.pneurobio.2009.10.020

Protein markers (3):
- CRCP (CGRP receptor component)
- ubiquitin C-terminal hydrolase L1
- neurofilament heavy pseudogene 1
